fatty acid beta-oxidation using acyl-CoA dehydrogenase
Caenorhabditis elegans, Gene Ontology annotations

A fatty acid beta-oxidation pathway in which the initial step of each oxidation cycle, which converts an acyl-CoA to a trans-2-enoyl-CoA, is catalyzed by acyl-CoA dehydrogenase; the electrons removed by oxidation pass through the respiratory chain to oxygen and leave H2O as the product. Fatty acid beta-oxidation begins with the addition of coenzyme A to a fatty acid, and ends when only two or three carbons remain (as acetyl-CoA or propionyl-CoA respectively).

Identifier: GO:0033539
Parent terms: is a fatty acid beta-oxidation
Aspect: biological process
Evidence codes: IBA biological aspect of ancestor; IEA electronic annotation

Genes annotated directly (1):
- etfb-1 (Electron transfer flavoprotein subunit beta): involved in, IBA; IEA

Genes annotated directly: involved in, IBA (8):
acdh-10 acdh-5 acdh-6 acdh-7 acdh-8 acds-10 etfa-1 F54D5.7
